Organism: Rattus norvegicus
Source: Gene Ontology annotations
Aspect: molecular function
Evidence codes: IBA biological aspect of ancestor; ISO sequence orthology

Genes annotated directly (2):
- Ccl19: enables, ISO
- Ccrl2: enables, ISO

Genes annotated directly: enables, IBA (12):
Ccl11, Ccl7, Ccl3, Ccl2, Xcl1, Ccl4, Ccl24, Ccl6, Ccl1, Ccl12, Ccl5, Cx3cl1

Further genes annotated to more specific terms (31):
Ccl17, Ccl20, Ccl21, Ccl25, Ccl27, Ccr2, Cnih4, Creb3, Cxcl13, Defb1, Defb10, Defb11, Defb14, Defb15, Defb17, Defb3, Defb33, Defb34, Defb37, Defb38, Defb39, Defb4, Defb5, Defb9, Jak1,
Msmp, Nars1, Nes, Stat1, Stat3, Stat4

GO term: CCR chemokine receptor binding
Binding to a CCR chemokine receptor.
Identifier: GO:0048020
Synonyms: beta chemokine receptor binding
Parent terms: is a chemokine receptor binding
Child terms with annotated genes: CCR1 chemokine receptor binding (5); CCR2 chemokine receptor binding (7); CCR3 chemokine receptor binding (4); CCR4 chemokine receptor binding (1); CCR5 chemokine receptor binding (9); CCR6 chemokine receptor binding (14); CCR7 chemokine receptor binding (2); CCR10 chemokine receptor binding (3)
